# PMC10349775-432 2022 4445 MOESM1 ESM.pdf-3-HOXA3 HOXA3

Organism: Homo sapiens
Source: Enrichr library Rummagene transcription factors
Set type: gene sets mined from supplementary tables of open-access papers
Resource: https://rummagene.com/

Genes (79):
CPEB4, MBTD1, INSL6, SMAD3, ZKSCAN1, DCAF4L1, TPM1, TRIM2, TIGD2, SCRN2, ATL2, SLC2A2, CDO1, DCAF4L2, PON3, THPO, RNF170, LIMS2, STEAP3, SLCO6A1, PER2, IQSEC1, HOXA3, COMMD3-BMI1, TMEM139,
SEPHS2, NSMCE1, SPESP1, LRRC8D, FOXN3, NEDD4L, SHMT1, INHBC, DCAF4, RARA, NUDT6, RABEPK, NR1D2, CEP70, RNF215, EPHX2, CLU, CHRD, CHID1, SLC25A30, ERRFI1, LIME1, ZBTB16, HIBADH, RFC1,
SLC27A5, SKIC2, EHHADH, FAM169A, TBC1D16, ELK4, ASPSCR1, SEMA4G, GLUL, NKIRAS1, NEK3, IKZF5, BHMT2, SFXN5, RREB1, SH3BP4, PROC, BMI1, ACSL1, BLCAP, EIF6, GNG7, IRS1, TMEM169, HADH,
TP53INP1, TOLLIP, ECHDC2, SCTR

Study: PMC10349775
